cartilage-hair hypoplasia
Homo sapiens, Harmonizome dataset DISEASES Text-mining Gene-Disease Association Evidence Scores

OMIM mapping confirmed by DO. [SN]. (Human Disease Ontology, DOID_14773)

Set type: disease
Association: gene-disease associations from automated text-mining of biomedical literature
Measurement: association by text-mining

Genes (39):
IL11RA, NUDT2, RPP25, COL10A1, RNASEH1, CCNB2, CDC14A, RNASEH2A, RPS19, PTCH2, SLC25A4, RPS14, TRPS1, SOX4, ADA, NME1, SBDS, LHCGR, TFAM, BBS2, UCP1, L1CAM, IL11, JAK3, RAG1,
IGFBP3, PLK1, DICER1, RAG2, OAT, EDNRB, RET, CD79A, FHIT, DNM2, FTL, MMP13, TERT, CD4
